Organism: Homo sapiens
Source: Harmonizome dataset GO Biological Process Annotations 2025
Set type: biological process
Association: gene-biological process associations from curated gene annotations
Measurement: association by literature curation

Genes (32):
AKR1B15 CHST10 CYP19A1 CYP1A1 CYP1A2 CYP1B1 CYP2C8 CYP2C9 CYP3A4 CYP3A5 CYP3A7-CYP3A51P HSD17B1 HSD17B10 HSD17B11 HSD17B2 HSD17B4 HSD17B7 HSD17B8 HSD3B1 LOC107987479 SULT1A1 SULT1E1 UGT1A1 UGT1A3 UGT1A7
UGT2B10 UGT2B11 UGT2B15 UGT2B17 UGT2B28 UGT2B4 UGT2B7

Gene set: estrogen metabolic process
The chemical reactions and pathways involving estrogens, C18 steroid hormones that can stimulate the development of female sexual characteristics. Also found in plants. (Gene Ontology, GO_0008210)
Link: http://amigo.geneontology.org/amigo/term/GO:0008210
